CPT1A
Homo sapiens, miEAA, miRTarBase mature

microRNAs (80):
hsa-miR-7977, hsa-miR-4265, hsa-miR-16-5p, hsa-miR-6778-3p, hsa-miR-4707-3p, hsa-miR-6781-5p, hsa-miR-302e, hsa-miR-1322, hsa-miR-153-5p, hsa-miR-520g-3p, hsa-miR-6716-5p, hsa-miR-214-5p, hsa-miR-3622b-3p, hsa-miR-520h, hsa-miR-1250-3p, hsa-miR-4322, hsa-miR-6877-5p, hsa-miR-6811-3p, hsa-miR-6847-3p, hsa-miR-526b-3p, hsa-miR-6878-3p, hsa-miR-4757-5p, hsa-miR-6789-3p, hsa-miR-6849-3p, hsa-miR-20b-5p,
hsa-miR-302d-3p, hsa-miR-512-3p, hsa-miR-129-5p, hsa-miR-6869-3p, hsa-miR-1272, hsa-miR-302b-3p, hsa-miR-5589-5p, hsa-miR-1324, hsa-miR-4731-5p, hsa-miR-93-5p, hsa-miR-520a-3p, hsa-miR-4517, hsa-miR-4666b, hsa-miR-4433a-3p, hsa-miR-194-3p, hsa-miR-6506-5p, hsa-miR-212-5p, hsa-miR-299-3p, hsa-miR-4258, hsa-miR-4293, hsa-miR-373-3p, hsa-miR-302a-3p, hsa-miR-7162-3p, hsa-miR-1298-5p, hsa-miR-4438,
hsa-miR-6744-3p, hsa-miR-6514-3p, hsa-miR-302c-3p, hsa-miR-5581-3p, hsa-miR-520b-3p, hsa-miR-519d-3p, hsa-miR-7151-3p, hsa-miR-106b-5p, hsa-miR-24-3p, hsa-miR-155-5p, hsa-miR-370-3p, hsa-miR-197-3p, hsa-miR-3622a-3p, hsa-miR-20a-5p, hsa-miR-33a-5p, hsa-miR-150-5p, hsa-miR-186-3p, hsa-miR-520d-3p, hsa-miR-5089-5p, hsa-miR-544b, hsa-miR-4296, hsa-miR-17-5p, hsa-miR-619-5p, hsa-miR-372-3p, hsa-miR-520c-3p,
hsa-miR-106a-5p, hsa-miR-520e-3p, hsa-miR-4768-3p, hsa-miR-4284, hsa-miR-4786-5p
